Organism: Xenopus tropicalis
Source: Alliance of Genome Resources disease annotations
Evidence codes: IEA electronic annotation

Associated genes (1):
- tbx6 (T-box 6): implicated via orthology, IEA based on TBX6 (Hsa), Tbx6 (Mmu)

Disease: spondylocostal dysostosis 5
A spondylocostal dysostosis that has material basis in heterozygous, homozygous, or compound heterozygous mutation in the TBX6 gene on chromosome 16p11.2.
Identifier: DOID:0112363
Synonyms: congenital scoliosis with or without rib anomalies; SCDO5; spondylothoracic dysostosis; TACS; TBX6-associated congenital scoliosis; TBX6-RELATED CONDITION
Parent terms: is a spondylocostal dysostosis; is a autosomal genetic disease
